# Sox9 (SRY (sex determining region Y)-box 9) (part 2 of 3)

Organism: Mus musculus
Source: TFLink, small- and large-scale evidence

Targets, continued:
Nhlrc1, Agpat3, Tes, Fxr2, Chst15, Clasp1, Nars1, Aggf1, Acot1, Erfe, Lrrc46, Catip, Fbl, Slc27a4, Jmy, Sprtn, Rnasek, Rbm22, Gpn1, Pstk, Csgalnact1, Ankle1, Il1f10, Sdhaf3, Spdye4b,
Garin1a, Hsf2, Polr2h, Ptpn13, Dnaaf1, Itpr1, Micu3, Fkbp8, Arhgdig, Fcmr, Mpc2, Sf3b3, Tekt2, Nova1, Krtap6-3, Smn1, Nosip, Sec62, Golph3, Mapk14, Tmt1a, Clpb, Mtfmt, Miip, Ciart,
Pnpla6, Ciao2a, Sec13, Tef, Arpc5l, Rufy2, Lrp4, Tmem115, Lrrc8c, Usp39, Plod1, Txlng, Zim1, Cep83, Swap70, Dhcr7, Tceanc2, Atg101, B3gnt7, Xkr7, Hspa4, Ubb, Gm26897, Eml1, Fam219a,
Gnptab, Dnajc13, Dctn2, Gm28047, Meltf, Alg8, Zfp764l1, Ssbp4, Paox, Oxr1, Ptprf, Zfat, Rras, H2ac18, Lipg, H1f8, Ccnj, Hivep1, Cox16, Npnt, Pbk, Zgrf1, Phtf1, Cntn2, Sec11a,
Stt3a, Rab34, Kalrn, Gm37988, Exd1, Dipk1a, Utp23, Thsd4, Srsf6, Atad1, Gm43552, Pusl1, Fhl4, Snap23, Kctd13, Mpp3, Dnaja3, Mettl23, Rbfox2, Ppm1m, Pvr, Bbip1, Six2, 3110001I22Rik, Stard4,
Mxi1, Gtf3a, Abhd13, Unc5b, Lzts1, Capn3, Cops9, Eif3a, Gpr155, Lrrc8d, Cyp2j6, Psmg2, Abca5, Znrf2, Ppp3r2, Chmp1a, Rnf5, Klc3, Vegfa, Alkbh7, Ap5b1, Sass6, Cgrrf1, Grik4, Gm26965,
Aldh1l2, Fzd2, Vwf, Setd5, Phf20, Ywhaz, Gatd3a, Fam43a, Tspan8, Il17rb, Ube2c, Mmp11, Il7, Hpgd, Tada3, Ndufa1, Naxd, Per1, Gnpda1, Pcna, Iqch, Rrm2, Nab1, Pimreg, Phf2,
Parm1, Riok2, Tbl2, Nobox, Spindoc, Cntln, Hmga2, Adat3, 4930524J08Rik, Qtrt1, Slc16a9, Ap2s1, Aktip, Lsm4, Tmem39a, Dyrk1a, Smurf1, Fzd5, Lck, Hexa, Kank1, Cox7a2, Ptges3, Inpp5e, Bmp6,
Zbtb49, Rbms3, Pold2, Nmi, Mettl28, Rxfp3, Mrps23, Msl3l2, Ints13, Trim17, Card11, Ikzf5, Rusc1, Ano6, Eif4a3, Cfap210, Obsl1, Lancl1, Cnpy3, Ice1, Chmp2b, Zcchc24, Hnrnpc, Tnip1, Ahsa1,
Celsr1, Gm10135, Rnf43, Dok1, Pfkfb3, Mbp, Ttc7, Psmf1, Vti1b, Tmem248, Prpf4, Tut4, Maco1, Mgat4b, Dmap1, Exosc2, Idh3g, Timp1, Zfp764, Chac1, Atp5mk, Ghitm, Unkl, Cyb5r4, R3hdm2,
Ndufa3, Crybb3, Rita1, Smad2, Zdhhc23, Ehbp1l1, Rpn1, Atp5po, Baiap2, Nudcd3, Adgra1, Mgat1, Slc16a6, Mdfic, Ddx23, Sirt3, Peak1, Zfp933, Rap1a, Pgam1, Hexd, Gnai1, Ptprb, Rbm43, Fli1,
Cetn2, Fblim1, Zfp446, Aff2, Rock2, Snupn, Cabyr, Cyp1b1, Dok4, Acap3, Pmvk, Tigd5, Dmrtb1, Med31, Lrrc61, Mllt11, Cep44, Tff1, Fbxl8, Usp54, Mllt6, Gtf3c4, Ndufa10, Abcb1b, Igsf6,
Calcrl, Tmem198b, Sectm1b, Fam110b, Clic4, Srsf9, Gpbp1, Tuba4a, Rgs19, Sphk1, Psmd8, Actr2, Abhd18, Prmt3, Crlf3, Tnrc6a, Mxd3, Lrp10, Usp35, Zmynd11, Slc3a2, Fntb, Sec63, Csdc2, Myh10,
Bcl10, Rasl10a, Ints3, Sri, Col2a1, Vma12, Emc10, Gtpbp10, Fem1b, Saysd1, Ankrd46, Vps13a, Fgd6, Slc7a2, Spopl, Zfp180, Cchcr1, Tsn, Nipal1, Galnt11, Morc2a, Idh3b, Rogdi, Cyfip1, Rem1,
Mad1l1, Med1, Uqcrb, Msantd3, Tmem238, Zfp111, Tlr3, Mphosph6, BC051142, Cyp46a1, Gng3, Spint1, Dmbx1, Cspg4, Tceanc, Mosmo, Efcc1, Grhl1, Slc52a2, Tfap4, Cdc42bpg, Dennd1a, Hspg2, Gjc3, Rasd2,
Smg1, Fahd1, Prpf6, Usp5, Dusp26, Mro, Rev1, Lama3, Khk, Tmem9, Fbxl3, Zmat1, Ninl, Uqcc1, Dmtf1, Crlf2, Luc7l3, Apip, Trmt2b, Pdzd2, Mbd2, Polr1c, Med13l, Cth, Surf4,
Fosb, Ano4, Pcdh18, Rnase4, Rae1, Sgms1, Dcxr, Slc6a19, Nup214, Colgalt2, Dock8, Cep128, Rchy1, Nme4, Xpot, Lrrc59, Sertad1, Os9, Erbin, Ism1, Lyar, Ston1, Zbtb14, Mdga1, Map2k6,
Frmd4a, Ptcd2, Jade2, Chmp1b2, Ccdc30, Tle3, Ndrg3, Lsm14a, Crlf1, Lyrm2, Mcidas, Zyg11a, Ubap1, Mfge8, Arhgap19, Srebf1, Tm2d2, Mettl1, Xrn2, Prcp, Slc17a5, Ube2j2, Gaa, Zfp709, Ccnc,
Dis3l2, Fndc3c1, Gm10717, Zfp653, Col9a3, Tyms, Sucnr1, Hmga1, Elk3, Ubl4a, Atl1, Zmynd8, Larp4, Cutc, Dnai3, Mpzl3, Mlx, Mlf1, Selenoo, Vezt, Crebrf, B230307C23Rik, Nae1, Micu2, Nfil3,
Snx10, Fam227a, Rit1, Sgpp2, Hccs, Elmo1, Cab39l, Tac1, Rgs12, Nhsl1, Fbxo21, Nek8, Napa, Nptx1, Ccdc62, Ppia, Plek2, Hbq1b, Dcaf6, Morn1, Slirp, Stx3, Tlcd3a, Hcls1, Eif4g2,
Rnd3, Cecr2, Afdn, Rasal2, Gtf3c1, Il17rc, Unc5a, Gfm1, Ccl25, Rnf7, Aldoc, Arid3a, Ap2b1, Clhc1, Igsf9b, Hoxa2, Ndufa13, Tomm7, Scn8a, Ccdc120, Tnfrsf22, Mettl14, Borcs6, Phf10, Baalc,
Ccdc25, Aph1a, Cntnap1, Cebpg, Tmod1, Cct5, Sh3tc2, Zc3h12a, H2ac25, Ephb2, Psmd3, Nrsn1, Palb2, Pgap1, Casc3, Slc33a1, Lonrf2, Dclk1, Lss, Tspyl1, Icam1, Rpe, Rab26, Lypd1, Klrb1a,
Tekt1, Dchs1, Mmut, Dusp7, Hyal2, Rgma, Crygn, Cd59a, Mcu, Zscan12, Trip12, Nfkbil1, Gsto1, Usp21, Nxt1, Gpr83, Snrnp35, St3gal2, Bola1, Acadl, Lmnb2, Rsph1, Ano10, Zfp958, Cyb5a,
Armc6, Pik3c2a, Zfp493, Krt7, Tram2, Rfc1, Man2a2, Wdr43, Laptm4b, Usp28, Dut, Stard13, Triobp, Phospho2, Gas2l1, Arl14ep, B3gat3, Gm11175, Kin, Chp1, Prkcz, Ece2, Fam8a1, Casp8, Isy1,
Efhd2, Zdhhc6, Rpsa, Aimp1, Xrcc4, Zfp36, Tmem51, Tmed2, Arl6ip6, Cpox, Zfp62, Pcolce2, Tcf25, Dnttip1, Gnao1, Cmc2, Mau2, Nsmf, Arl4a, Lgmn, Kbtbd11, Ccdc9, Dnmt3a, Tm7sf3, Chordc1,
Optc, Bnip3l, Arhgef26, Fcgrt, Mbtd1, Yipf2, Atpaf2, Card10, Lin9, Tecpr1, Cox7c, Znrf3, Xpo6, Traf2, Ccdc17, Nr5a1, Vegfc, Tmem106c, Adgre5, Tnip2, Asb15, Pus7, Zcwpw1, Dnajb14, Cstf3,
Bloc1s1, Atp5mc3, Rps23rg1, Casd1, Rps29, Efna1, Ccser2, Copg2, Cmc4, Kpna2, Zbtb16, Kazald1, Fam117a, Ddx56, Vasn, Irag2, Enkd1, A530084C06Rik, Pld2, Aqp11, Cenpc1, Ctdp1, Adra1d, Tbc1d22a, Fgd1,
Pex7, Tasp1, C2cd4d, Gm11146, Meig1, Lmtk3, Nlk, Wbp4, Ctr9, Slc30a7, Pdhx, Slc35h1, Lrriq1, Castor2, Ppp2r5d, Zfp995, E2f4, Pcbp4, Cideb, Coq3, Osbpl7, Etfdh, Mrtfa, Itpka, Eaf2,
Cdk5r1, Tmem120b, Ctnna1, Zmat3, Tab2, Rubcn, Pkd1, Zfp51, Matcap1, Gdf9, Khsrp, Srgap2, Cherp, Hnf1b, Hoxc8, Vars1, Itga10, Arhgap29, Ift56, Hoxd13, Dusp22, Lrrn3, Chchd4, Oscp1, Ddx39a,
Slc25a14, Mtrf1l, Eaf1, Rhbdd1, Slitrk5, Plxnb2, Akap8l, Cwc22, Ptgs1, Med9, Nr2f1, Frem2, Nmt1, Rab31, Tmem215, Kcnk10, Prss12, Rilpl2, Dap3, Med6, Timcc, Sorbs2, Etv5, Oas1c, Tspan2,
Rps16, Galnt14, Gtf3c3, Suclg1, Srp14, Olfml3, Gpatch8, Borcs8, Hbs1l, Ankrd16, Ilf3, Kntc1, Crocc, Acot4, Psmc3ip, Nrxn2, Hydin, Atg9a, Gja1, Zfp523, Cfap251, Rpl7l1, Armh3, Begain, Prkn,
Zfp235, Abl2, Klf11, Rpl36a, Eef1a1, Cluh, Map7d1, Fbxo31, Aldh9a1, Boll, Zpbp2, Prlr, Tiam2, Foxred2, Plekhh1, Smc6, Ablim2, Ddx1, Ccnb1, Pacsin1, Fstl1, Mllt3, Zfp41, Blzf1, Usp32,
Fstl3, Zfp712, Rpl27, Bmp5, Stfa2, Jazf1, Gpr137, Hnrnph1, Cimip5, Lbr, Cox18, Nptx2, Tmem25, Tsc22d4, Kdm5b, Slc20a1, Cyb561a3, Dync1li2, Macrod1, Sema4f, Gpr19, Atp8b5, Kcnmb4, Uevld, Aldh3a2,
Stim2, Bin1, Angptl7, Nadk2, Hnrnpll, Prnp, Lhx4, Rexo1, Coro2b, Parp16, Evl, Nid2, Azi2, Pkd1l1, Abcb1a, Elfn2, Satb2, Sema6c, Cops5, Arap2, Sfi1, Tgfb2, Zfp141, Ggnbp2, Dhrs3,
Rcc1, Iba57, Trafd1, Rab28, Pcdha11, Scrib, Tomm70a, Txndc17, Slc18a1, Actb, Adamts3, Nisch, Tent5a, Hmox2, Pdss2, Cox15, Stxbp1, Rbm19, Camk2g, Mak16, Mrpl49, Son, Oaz1, Hhla1, Stx5a,
Dnal4, Accs, Carf, Ubl3, Strbp, Cops8, Mapkapk5, Adck5, Kcnj4, Gtf2a2, Gm28539, Kmt5c, Shcbp1, Lrrc74b, Psmd13, Ttc13, Gpr156, Gm14190, Agap2, Vps35, Vps72, Gpam, Frg1, Eea1, Hoxc10,
Cadm3, Ankrd12, Ss18l2, Rps9, Zfp866, Osbpl1a, Reck, Zfp706, Cdk5rap3, Abhd11, P2rx6, Pgap2, Pdzk1ip1, Tpm1, Dhcr24, Plcb1, Prrt2, Zswim1, Kcnip3, Azin1, Arhgap40, Mars1, Uros, Txndc11, Rasl11b,
Ubfd1, Nicol1, Medag, Chd6, Tmem208, Calm2, Anks1b, Matk, Jmjd6, Cyp3a13, Capn2, Madcam1, Gtf2e2, Slc30a6, Igsf9, Sdha, Swt1, Sp2, Mettl3, Snta1, Impdh2, Cuedc1, Pnma1, Rpl11, Zfp395,
Clec2l, Plk2, Lcp1, H2-K1, Casz1, Prima1, Ppm1a, Radil, Pom121l12, Znrf1, Gpx2, Msl1, Lfng, Rps28, Timm17b, Cdk16, Cmc1, Gm43720, Prodh, Cenpk, Trmu, P3h2, Fads6, Ints14, Snrpa1,
Nif3l1, Palld, Mrps7, Phf7, Mrps18c, Dimt1, Ccdc57, Sulf1, Thra, Zfand2b, Hes6, Uhrf1, Macir, Zfp1006, Mtmr14, Mlxipl, Cstf2t, Zfp182, Rbbp8nl, Fbxo46, Ctsd, Mrps33, Nsl1, Pdzd8, Cmtm6,
R3hcc1, Mast4, Dgka, Kif3a, Rcc2, Ctns, Igsf11, Cul7, Grina, Tmem128, Lysmd2, Mmab, Zkscan17, Tarbp2, Rgp1, Syk, Cimap1c, Pank1, Stx17, Gars1, Ufsp1, Pik3ca, Kif1c, Srxn1, Stau2,
4930447C04Rik, Ncbp3, Micu1, Abhd2, Dusp15, Ttc21b, Zbtb1, A830005F24Rik, Cdk7, Serpina3g, Acadm, Tns1, Gpsm2, Phb1, Abcc3, Hprt1, Rab14, Larp7, Cops4, Ccnl1, Tgif2, Kcnh8, Tbca, Aspa, Spon1,
Naa30, Gadd45a, Slc35a5, Cxxc5, Tmem245, Efnb1, Sdhb, Unc50, Utp25, Tmem140, Nphs1, Hibadh, Myo18a, Nelfb, Phkg2, Kctd10, Polr1h, Fbxw8, Irf2bpl, Inpp1, Jarid2, Neto1, Grem1, Mtif2, Atp13a2,
Agpat2, Ddias, Tmem41b, Mtfr1l, Brd10, Gltpd2, Syvn1, Tbx18, Slc2a5, Tet3, Rpl38, Otud7b, Nfatc2ip, Csgalnact2, Mn1, Taf13, Wdr76, Camkmt, Axl, Cxcl16, Cspp1, Mplkip, Fam50a, Dad1, Pim2,
Gxylt1, Urb2, Ticrr, Pde4dip, Fbxl7, Rnf123, Wnt6, Caps2, Rbm8a, Paip1, Gid4, Slc25a36, Sox10, Trhde, Fndc3b, Dynlrb1, Tax1bp1, Fam135a, Zfp644, Ndufb2, Tmem217, Tex264, Ap3d1, Rasgef1c, Rps7,
Il11, Ccni, Mterf2, Ybx1, Arhgap42, Rap1gap, Cd164, Myo1b, Gpn3, Sparc, Ston2, Lgi4, Rbm25, Mamdc4, Lamtor2, Tango6, Erbb2, Zfp518a, Ccdc150, H4c1, Dph6, Eid2, Churc1, Git2, Sfxn3,
Nudt21, Mtpap, Ncaph, Phactr2, Nrde2, Cdadc1, Rpl3, Pitpnm3, Armc7, Stx2, Ltbr, Hdlbp, Sdhaf4, Sema4c, Vps54, Aspscr1, Abi2, Helz, Rpl19, Golga7, Prkrip1, Pde4a, Psma8, Helt, Rnls,
Nuak2, Wapl, Rnf146, Rpl4, Zfp935, Slc35e2, Cdh19, Zc3h7a, Rictor, Ogdhl, Ulk1, Mturn, Rhd, Themis3, Gmps, Ypel4, Nusap1, Ankrd10, Sar1a, Srrm2, Tmem256, Lypla1, Oard1, Trmt11, Hmg20a,
Memo1, Klhl35, Phka1, Cry2, Ca11, Cpt1c, Snrnp40, Gtf2h2, Itga8, Nasp, Scx, Dhtkd1, Trpm5, Rab33b, Tmem219, Taf1, Rfesd, Alg12, Cby1, Eps15, Fbxo25, Ecrg4, Taf9, Tmem209, Cmklr1,
D930020B18Rik, Blmh, Nhlrc2, Kdm3a, Prim2, Fmod, Pld3, Thap12, Timeless, Sirt7, Eif4g1, Map3k7, Lrrc41, Snrnp200, Tmem275, Tdp2, Parp2, Heatr3, Pkp4, Pcdh7, Plin4, H2ac6, Srm, Id2, Mindy3,
Adam12, Mrm1, Mphosph9, Secisbp2, Slc29a3, Clcn6, Fundc1, Fnta, Tomm40, Rpgrip1l, Nup210, Alkbh5, Rfx7, Alkbh3, Mrpl53, Lhfpl5, Srrd, Mcrs1, Sncb, Zfp219, Rnf34, Pole, Susd4, Lipt1, Cfap410,
Slf2, Neu3, Coro7, Ak4, Ppme1, Kctd12, Mfsd8, Ccdc192, Inppl1, Btbd3, Gnas, Pofut2, Cdkn1c, Gon7, Klf4, Cdc37l1, Sfswap, Gm28044, Rilp, Suds3, Adpgk, Nck1, Usp15, Pde1c, Dtna,
Slc35b3, Mtch1, Onecut2, Kif1b, Jmjd7, Rab8a, Ubxn6, Ehd2, Ddr2, Zfp106, Deaf1, Cdc20, Zfp148, Rasa2, Ptp4a2, Serinc4, Ifi203, Arfgap2, Baiap2l2, Nde1, Tex261, Parpbp, Lrrc71, Lyzl6, Gga1,
Chfr, Suv39h1, Adarb2, Gbf1, Pex1, Becn1, Zfp524, Wdr31, Plaur, Stpg1, Sostdc1, Serpina3n, Rufy4, Heatr4, Rpap2, Mfap1b, Dhrs11, Nrbp1, Ftl1, Mettl17, Snrpb, Snrpf, Ankrd42, Emp2, Abcb4,
Polr2d, Hps3, Aicda, Plcxd2, Rab10, Fzd9, Errfi1, Atp11a, Sdf2l1, Nrf1, Smdt1, Tbx3, Tmem106b, Snx12, Gstt1, Nop58, Slc25a38, Pdp2, Zbtb44, Esam, Tmem145, Ark2n, Esco1, Thumpd3, Nckap5,
Esd, Tshr, Exoc2, Tmed7, Hnrnpr, Nfib, Fbln2, Auh, Sun2, B4galnt4, Qtman, Atxn7, Gpn2, Pea15a, Gfap, Rnf169, Akap11, Zfp664, Itgb3bp, Lhx2, Sorcs2, Nudt16, Cklf, Trappc10, Wsb2,
Zc3h10, Ebna1bp2, Cr2, Btbd9, Trim44, Rpl17, Zup1, Myl6b, Zyg11b, Nktr, Sepsecs, Tmx1, Gm9936, Arhgdib, Cyba, Sharpin, Ilf2, Septin2, Rab11fip2, Slc25a42, Tgif1, Flywch2, Rab7b, Ankrd9, Meis3,
Ptbp1, Arhgap10, Atp8a1, Stambp, Dnph1, Pycard, Metap1d, Zfp994, Acvr1c, Paxx, Cks2, Sack1d, Cdkn1a, Psapl1, Erp44, Tmem95, Mdm4, Odc1, Mcph1, Syt11, Clcf1, Map3k9, Cetn3, Ubn2, Rnf213,
Stard3nl, Yjefn3, Rab3gap2, Hook2, Dbf4, Hgfac, D17H6S53E, S100a16, Vgll4, Dctn1, Pepd, Ssh2, Tnfsfm13, Lrrc3b, Mien1, Arfrp1, Ndufa9, Foxn1, Frmd8, Cdc42, Spryd3, Sacm1l, Bloc1s3, Tssk3, Apoh,
Twist1, Actl6a, Dennd5a, Map3k4, Dpcd, Mbd5, Gstm1, Ptgr3, Syndig1l, Siah1a, Sumf1, Ufm1, Grsf1, Zbp1, Trak2, Gata3, Ddb1, Inpp4b, Pros1, Ube2n, Abce1, Htr6, Rab2a, Gm9945, H2-DMb2,
Ptpn23, Aarsd1, Hs6st1, Pard6b, Eefsec, Stum, Coil, Castor1, Mcm3ap, Armh1, Uba5, Gosr2, Nfia, Polr2b, Zfp398, Swi5, Sco1, Nod2, Slc44a3, Dars2, Yars1, Vti1a, Gm8206, Slc25a25, Zbed6,
Guf1, Stambpl1, Kif1a, Aamdc, Fgl2, Pacs2, Cbln3, Kbtbd4, Slc10a3, Gkap1, Drc2, 4930455H04Rik, Thap2, Arhgap1, Cx3cl1, Tfeb, Gcn1, Lmx1a, Nol8, Dmac2l, Fubp1, Jmjd8, Zfp69, Fancc, Ssx2ip,
Chd1, Porcn, Psmd1, Wdr46, Cyb5d1, Mutyh, Hr, Pclo, Men1, Samd4, Krt16, Psmb7, Aip, Egln1, Prorp, Amn1, E130116L18Rik, Gm5475, Hemk1, Mknk1, Zcchc2, Ccdc146, Amigo1, Tln1, Phf19,
Slc6a9, Ginm1, Hapln1, Cyb561d1, Zfp458, Dzank1, Ankrd39, Dip2a, Ptprg, Sec61b, Bbs1, Pelo, Cacng2, Tent5c, Vldlr, Pfkfb4, Pak2, Zfp36l2, Thbs3, Epc2, Cenpe, Smg8, Enkur, Sh2d3c, Vwce,
Cyb561d2, Nle1, Grid2, Cdk5, Mark4, Fbn1, Col4a5, Vash2, Med17, Rps25, Donson, Specc1l, E2f7, Tmem94, Mcm3, Sptbn4, Ccdc66, E2f3, Krt86, Cux1, Slc35d2, Glo1, Nmnat1, Chtf18, Arl6ip5,
Btf3, Rhobtb2, Mmp14, Zfp143, Pcnx1, Tusc2, Map3k11, Ppp2cb, Mrps26, Acsl1, Ang, Bet1, Mkx, Elobl, Ankrd65, H1f2, Lmf2, Clba1, Gas2, Dis3l, Nudt13, Haus6, Tnks, Dpp9, Atp5mg,
Pxylp1, Uso1, Sesn3, Mrs2, Pls1, Pten, Dmgdh, Avpi1, Rab37, Epb41l1, Mfsd11, Arhgef19, Zcchc9, Spata6l, Zfp316, Gga3, Pura, Rbfox3, Pdlim7, Atp7b, Prkar1a, Ercc8, Gtpbp6, Akt3, Nphp4,
Zfp770, Bmal1, Ppp1r3e, Zfyve1, Lama5, Tfpi2, Ndst1, Reep6, Scin, Serpinb5, Dlgap5, Cdk11b, Dusp3, Capn15, Alg3, Zfp871, Igf2bp2, Cotl1, Asgr1, Psmc4, Pms1, Phyhipl, Elmo2, Zfp874b, Cdc7,
Pacc1, Eef1akmt4, Hal, Grb14, Rangap1, Dysf, Pigc, Rfxank, Dedd, Pag1, Emb, Uck1, Smpdl3a, Vmn1r11, Vsnl1, Kcnip4, Pate10, Ndufa8, Itga1, Usp40, Cox10, Gfra1, Zfp687, Atp2b1, Rhob,
Ccdc126, Akirin2, Prdm9, Ctxn1, Unc13a, Entpd2, Naa38, Slco4a1, Nek11, Slco2a1, Jag1, Ndufaf4, Tdrd6, Gskip, Mustn1, Prpf40b, Nedd8, Fam241b, Kpna7, Snapc3, Rnf216, Irs1, Slc25a3, Tnfrsf12a, Mipep,
Mrm3, Ctdsp2, Haus4, Ggcx, Mettl16, Utp11, Gsk3b, Rmnd5a, Gm20661, P2ry1, Gm14569, Wfdc3, Pus10, Lgals8, Ddx17, St6gal1, Arl5b, Kifc5b, Tk1, Galk2, Il16, Ccs, Steap2, Gls2, Fryl,
Commd10, Shmt1, Slc2a3, Nos1, Tor1b, Flywch1, Nicn1, Awat2, Wdr73, Cyb5rl, Chd9, Evi2b, Sema6d, Ptpn22, Akt1, Ccnq, Wdr45b, Asap2, Xrn1, C1qbp, Prr18, Zfp950, Wdtc1, Cdkl3, Selenow,
Xndc1, Zfp318, Pop4, Ext1, Dbp, Ttc9, Mapkapk3, Med26, Tmem175, Mlycd, Cinp, Ddx19a, Zfp574, Nop2, Wdr12, Rrp1, Btn2a2, Vav2, Ndufa6, Eif2s1, Gtpbp3, Tet2, Fus, Mboat1, Slx9,
Mfsd12, Azin2, Lsamp, Eif2b3, Prep, Rnf44, Ppp2r1b, Enpp5, Ankrd13a, Timm13, Acad10, Ak8, Ephb6, Clk4, Ighmbp2, Dock1, Agpat1, Zc3h14, Mrps14, Nxf2, Nxf1, Wnt1, Uba3, Htr1a, Cgref1,
Fkbp14, Hdac4, Dlk1, Slc26a2, Tmem63a, Amotl1, Ddx27, Gna12, Wdr25, Tshz2, Btbd8, Stk32c, Pkm, Zfand5, Maf1, Ccpg1, Bend5, Rpusd3, Urm1, Ntng1, Ndc80, Rnaseh1, Elac1, Hmgb2, Traf7,
Itga2b, E2f8, Pip5k1c, Hnrnpk, Pabpn1, Nup188, Sulf2, BC024139, Eda, Plec, Tmem67, Ccdc97, Rpia, Tmem192, Actn4, Kdg4, Tbcb, Ckap2, Slc16a13, Ptdss1, Banf1, Chn1, Lrrfip1, Zfp608, Elp1,
Ror2, Cyp24a1, Ppil2, Sarm1, Rnf181, Znhit6, Pofut1, Myo5a, Fyn, Mafg, Tpm2, Rbm45, Pclaf, Sox11, C1d, Tox4, Cacna1d, Exo5, Grem2, Heatr5b, Tmed8, Zdhhc24, Furin, Ank1, Rgl2,
Pxk, Rpl13a, Slc6a15, Ubtd1, Nme1, Zfand6, Sppl3, Cops7b, Cpsf7, Sox13, Eogt, Cars2, Igf2r, Junb, Taf10, Ube2d3, Ccnt1, Arv1, Rab22a, Smg9, Socs3, Itprip, Gripap1, Fgd2, Odf2l,
Gdf10, Loxl1, Stk33, Als2cl, Cops2, Eif1ax, Snx9, Spock3, Stac, Gfra2, Arhgef25, Rnf145, Psat1, Arhgef2, Ubap2l, Ttf2, Iqcc, Gm19426, Zfp112, Pinlyp, Kcnb1, Usp4, Snap91, Tmc8, Sc5d,
Gbp4, Clcn7, Kifc2, Aup1, Siah2, Wdr5, Uck2, Entrep2, Eftud2, Kcmf1, Cct6b, Zscan2, Rasa3, Cfap157, Fbxo17, Acvr1, Helb, Ttc9c, Arhgef40, Capza1, Spata13, Zc3h15, Acbd5, Srpra, Dym,
Ttll11, Gm21961, Ccdc71l, Magel2, Srebf2, Rpl26, Gtf2b, Tbc1d30, Ccnb2, Eef1akmt2, Gtf2h5, Mdp1, Mlec, Rspry1, Fam89b, Csn3, Isg20, Ung, Rflnb, Eci2, Yju2b, Zfp213, Cd24a, Rcbtb2, Rbl1,
Sfn, Rint1, Topbp1, Grid2ip, Fdps, Arl2bp, Afg2a, Pthlh, Lrp12, Map7d3, Hnrnpu, Nkiras1, B4galt7, Ankrd37, Twnk, Cyrib, Apcdd1, Scg3, Pdx1, Abca7, Wrnip1, Rabgap1, Sgtb, Gm20458, Tmod2,
Gucy1a2, Pwp1, Ralbp1, Cabin1, Uhrf2, Pacrgl, Acvr1b, Kdm3b, C1galt1, Dhx35, Nsg1, Washc2, Ssbp2, Lamtor1, Mphosph8, Ncam2, Msh5, Snx19, Mrpl19, Pgbd1, Senp1, Zbtb22, Moap1, Daglb, Cdca4,
Tnfrsf18, Hunk, Mc5r, Vav1, Bbc3, Pik3cd, Ube2i, Sec61a1, Kat8, Prn, P4htm, Baiap2l1, Adarb1, Lage3, Lekr1, Nr4a3, Rnf114, Ube2j1, Atr, Sema3d, Tmem132a, Mbtps2, Kdm4d, Gnptg, Tnr,
Tmem205, Tsc2, Nsrp1, Il6ra, Matn3, Dync2h1, Rmp64, Acot13, Exosc9, Iqce, Fbxo9, Atg7, Frat1, Bend7, Trappc9, Rpl24, Rbsn, Cstf2, Tbck, Clta, Gabbr1, Rbms2, Lcmt1, Sec31a, Glcci1,
Rbm12b2, Hax1, Rps6ka3, Cdc6, Eif6, Vps28, Golm1, Pigq, Rfc4, Pafah1b1, Tra2a, Arid5a, Pcid2, Ctdsp1, Efr3a, Syf2, Pfdn4, Mcc, Limd2, Actr5, Gabpa, Ehmt1, Repin1, Tedc1, Lancl2,
Shkbp1, Ankrd2, Hypk, Alg1, Eef2, Cfap221, Edem2, Cenpu, Trappc14, Kcnk12, Mapre3, Rps20, Clec10a, Ehd1, Baz1b, Fam110c, Nup58, Slc43a3, Cep68, Zkscan3, Cd200, Slc39a11, Kank4, Zfp27, Smc4,
Fam3a, Pign, Nap1l3, Ptov1, Cmtr1, Chuk, Rps19bp1, Hmgcll1, Gng12, Fam76b, Zfp442, Alkbh4, Mterf4, Msh6, Tox, Ufl1, Casp8ap2, Hand1, Zfp281, Mios, Stx18, Fam149b, Fgf9, Mnd1, Cul4a,
Egfl7, Ppip5k1, Arl5a, Tep1, Tmem184c, 1700056E22Rik, Tmem150c, Glg1, Ralgps1, Dnajc25, Odf2, Hspb6, Midn, Tmem40, Paqr6, Traf5, Nnt, Gpd2, Rbm6, Txnrd3, Pank2, Cdh24, Cdkn2a, Shox2, Gmfb,
Trim66, Tspan17, Adam17, Teddm2, Supt7l, Ppp1r21, Dynlt3, Atp1a1, Efs, Prxl2a, Atp8b2, Slc35e3, Fam193b, Samtor, Rpl37, Nrbp2, Btbd10, Glis1, D7Ertd443e, Myorg, Ero1b, Fam13c, Parp12, Ifnar2, Notch1,
Ccdc39, Sh3rf1, Parp9, Fam216a, Gins1, Tmem127, Tspan31, Ythdf2, Sucla2, Ccar1, Adgb, Igf2bp3, Ddx52, Chrnb4, Lif, Malsu1, Herc1, Heg1, Zswim3, Epb41l5, Gjc2, Smc2, Rdh10, Brms1l, Usp10,
Pak6, Pmepa1, Slc44a1, Bik, Skp1, Ywhah, Osmr, Lmf1, Npas2, Cdkl5, Vps35l, H2bc12, Vkorc1l1, Dhrs13, Abcb8, Dnaja4, Itga2, Zfp407, Hmgcr, Arpc4, Pfdn6, Ppl, 3300002I08Rik, Prox1, Rps19,
Eeig1, Phf13, Gje1, Nfkbie, Trub2, Pet100, Fbxo30, Pms2, Ppp1r2, Dpysl5, Timm21, Snn, Pbx1, Iqsec1, Mrpl13, Gm21981, Zdhhc12, D2hgdh, Kdm8, Trmt13, Myo1d, Nxph3, Cfl1, Zwint, Nppb,
Slc29a1, Trak1, Snx16, Gmeb1, Herc3, Zfp952, Agfg2, Zfp738, Rwdd3, Tmem38a, Pex6, Pfkp, Immp1l, Zfp715, Dact3, Rhbdl3, P4ha2, Rpl7a, Nup54, Cobll1, Leng8, Ccl7, Gm10961, Cnih4, Smad7,
Cars1, Wbp1l, Nfix, Marcksl1, Mgmt, Fscn1, Ncs1, Ppt2, Mapk8ip2, Fpgs, Baz1a, Pard3b, Gpalpp1, Tesmin, C1qtnf5, Exosc10, Dcaf1, Acbd6, Tmcc1, B9d1, Inava, Il3ra, Klhl18, Mtmr2, Spice1,
Gabarapl2, Dst, Dcun1d5, Mtmr9, Gpm6b, Tap1, Gss, P3h1, Mtmr12, Dennd4a, Cad, Synpo, Xkr6, Rcc1l, Kif5c, Slpi, Pex12, Hspa12a, Ormdl3, Ttc19, Srl, Rrm2b, Tob1, Tcf15, Cep85,
Ankrd40, Zbtb25, Gm10762, Ppargc1b, Vwa3b, Plekhf2, Foxn3, Zfp91, Dmrta2, Rbbp4, Btbd1, Snapin, Nbdy, Ranbp6, Huwe1, Mdh1, Cyp2j9, Col6a1, Lzts3, Zfp386, Fam171a1, Meis1, Ap3m1, Lrp11, Sf1,
Bloc1s6, S100a6, Lzic, Cep131, Tesk2, Prkaa2, Chd2, Pbx4, B3glct, Kiaa1522, Ccdc152, Ints1, Npr1, Dnah14, Pex13, Clptm1, Cacng3, Shisa7, Chic2, Dcp1a, Igfbp5, Gnb1, Tas2r143, Morc3, Ecm1,
Dock11, Acin1, Rps26, Vta1, Cyp20a1, 2010315B03Rik, Smox, Brms1, Pcsk1n, Ehf, Pla2g2e, Htatip2, Nsmce3, Rmnd5b, Spink10, Map2k3, Pkmyt1, Xkr4, Slc25a12, Cmip, Cpeb1, Fau, Msc, Spg21, Gstm7,
Gpcpd1, Xiap, Tchp, Plagl2, Pyroxd1, Fmn1, Epb41l4a, Gopc, Dusp2, Mndal, Slc49a3, Atp6v1g2, Shroom4, 3110070M22Rik, Phf1, Cbln2, Hrh1, Taf5l, Dek, Sfmbt1, Cox19, Pigf, Psap, Kcnab2, Ern1,
Atg4d, Ddx21, Ngly1, Ap1m1, Gtf2e1, Skida1, P2rx3, Ogdh, Ctnnd1, Ppil6, Man2a1, Raph1, Fchsd2, Fgf18, Mettl9, Abca14, Scaf11, Htr2b, Frmd5, Rhbdd2, Hadhb, Tulp3, Dffb, Marchf5, Adamtsl3,
Cyp51, Ypel1, Gprin3, Prr3, Dctd, Zc3hc1, Gpatch11, Spata33, Rai14, Mafb, Dcps, Gpx8, Fcho1, Zfp87, Atxn1l, Lactbl1, Dkc1, Slc36a1, Stk39, Arpc5, Gm8113, Cdh18, Atrnl1, Gm26920, Glrx2,
5730522E02Rik, Gabarapl1, Tent4b, G6pc3, Sun1, Tmem109, Tamm41, Ahdc1, Tab3, Rffl, Cct8, Mitd1, Wdr95, Rnf139, Snx7, Nmd3, Uqcc3, Exosc3, Plcl2, Tspo, Tmem201, Zfr2, Fam229b, Rp2, Vmn1r4,
Gm9922, Top2a, Ibtk, Rsph4a, Cenpx, Ttc16, Nedd9, Usf3, Fam221a, Ccdc121, Pdf, Nkiras2, Lars1, Cemip2, Tmem198, Adamtsl4, Cox6c, Cdk12, Ndfip2, Ints4, Kcng2, Cenpn, Cdh17, Rnf41, Drg2,
Slc39a3, Actr1b, Aldh6a1, Slc24a4, Tmem259, Slc25a35, Mpzl1, Cryz, Fzd3, Hepacam2, Stfa3, Rrp15, Mif, Atosa, Ubox5, Cs, Cdc23, Acacb, Fbxw5, Cyb5b, Tmsb10, Pim3, Dph3, Rap2a, Galnt10,
Polr3g, Garin5a, Med16, Rela, Fabp5, Fam180a, Tmem126a, Ca6, Them6, Mysm1, Rabgef1, Arhgap11a, Elmod3, Ebp, Dclre1a, Efcab14, Cc2d2a, Mief1, Qrich1, Mad2l1, Rbak, Nek2, Psme2, St3gal3, Stam2,
Cks1b, Nrdc, Rabep2, Clca2, Emc7, Prepl, Atg16l1, Pabpc2, Vezf1, Dop1b, Wdsub1, Zkscan6, Frrs1l, Dlg5, Gpr68, Pla2g4a, Rab32, Rif1, Otud6b, Vill, Rnf20, Zfp740, Slc13a5, Fxyd5, Cmpk1,
Xrcc6, Met, Isg20l2, Irf9, Dmrt1, Dnajc27, Fry, Trmt9b, Cfap20dc, Cntd1, Gtf2i, Wnt2b, 4930444P10Rik, Col9a1, Spata1, Timmdc1, Cptp, Ift172, Napb, Pkia, Dgkz, Eif4a2, Rnd1, Grhl2, Gspt1,
Kiz, Sp4, Crebl2, Pkig, Mex3d, Rapgef2, Pyroxd2, Egr2, Enoph1, Sap30l, Abtb3, Lrrc20, Slc31a2, Setbp1, Lrp2, Tlcd1, Csnk1d, Ranbp17, 2310033P09Rik, Kank2, Nono, Trnau1ap, Igfbp7, Prop1, C2cd3,
Pcca, Rragd, Aebp2, Setd1a, Erh, Prag1, Smtn, Pdpk1, Rab5if, Bak1, S100pbp, Abhd17b, Pkn3, Eri1, Tmtc4, Poli, Pitpna, Trim39, Rgmb, Tmem108, Gm17349, Fmnl2, Ube2g1, Lipa, Rgs2,
Bnc2, Trpc3, Eme1, Dnaaf5, Bcap29, Ap3s1, Sack1b, Gm28043, Meak7, Cct4, Arid4a, Kcnh3, Ptgds, Mgll, Med4, Cd47, Abhd17a, Csnk2a1, Septin10, Fitm2, Ulk4, Slco3a1, Klhdc4, Atg5, Nfyc,
Il20ra, Cse1l, Zfp282, Edem1, Scamp2, Tgfa, Gm10032, Reep3, Mrpl44, Katnal2, Ess2, Tspan12, Rpl27a, Dusp23, Dguok, Acer2, Traf6, Keap1, Calcoco1, Id4, Safb, Rgs9, Niban3, Pias1, Tmed4,
Kti12, Vma22, Msrb3, Adra2b, Mia2, Gpnmb, Psmb1, Pdcd2, Skic2, Mmp9, Ift74, Eif1b, Ssc5d, Dap, Cwc15, Hcar2, Phactr1, Tfe3, Enc1, Chchd2, Mia, Stt3b, Bcl2l1, Gm42674, Sirt4,
Tmprss13, Zfp384, Ahsa2, Nudt8, Prkx, Csk, Adck2, Myl12b, Gm21738, Zbtb48, Eya2, Ssb, Lca5, Cdc42ep3, Hnrnpa1, Lcat, Rnf6, Mfap3l, Ascc1, Timp2, Szt2, Nkain1, Atp6ap2, Sertad3, Rnft1,
Zfp628, Anp32a, Htr1b, Skic8, Pmpcb, Rabgap1l, Lrrc75b, Commd2, H2aj, Zfp449, Alg11, Pxn, Spop, Patz1, Mtm1, Cpne8, Etfbkmt, Ndor1, Nup35, Commd1, Napg, Il15ra, Eif2b2, Tsg101, Chmp6,
Tstd2, Adamts20, Zfp248, Tbc1d20, Npepps, Anapc10, Yme1l1, Prrc2b, Rbm42, Mrpl1, 1600014C23Rik, Get3, Qrfprl, Nudt9, Gjb1, Kcnq5, Ctcf, Mob3a, Nsa2, Kctd5, Ppat, Mpz, Thg1l, Klf9, Anapc15,
Eif3l, Pck2, Pcnx4, Mdn1, Cand1, Mapre2, Tmbim1, 2310061I04Rik, Rnf4, Cblc, Cox7a2l, Yy1, Arpp19, Tmem183a, Kctd15, Slc25a15, Gchfr, Msto1, Spmip7, Mbnl3, Hist1h2ap, Zw10, Tns3, Psma6, 4933406P04Rik,
Sox12, Dyrk1b, Rab43, Lamtor4, Sh3yl1, Med12, Snhg16, Prr11, Nfasc, Trmt2a, Wdhd1, Snai2, Tceal1, Cisd1, Pex10, Riox2, Sprr1a, Macroh2a2, Jup, Cfap74, Trarg1, Lamp1, Insr, Slc25a45, Flvcr2,
Actr3, Spred3, Src, Ruvbl1, Hipk4, Vwa5b2, Ubtd2, Gtpbp8, Rps8, Lypd6, Sptan1, Pld4, Ino80e, Pip4p1, Eda2r, Cln5, Trappc5, Mvb12b, Pus1, Cd72, Fibp, Washc1, Gpr137b, Med18, Trmt10c,
Poln, Bnip1, Prkce, Siva1, Dbn1, Nrarp, Drap1, Pdlim1, Snx21, Zfyve21, Elovl6, Pgbd5, Yes1, Slc22a15, Mtx3, Slc2a9, Adsl, Pla2g6, Hmcn1, Agap3, Ttll4, Stoml2, Taf6, Il1rap, Selenov,
Jrkl, Hspa9, Vcan, Paxbp1, Mycbp, Ncoa4, Manba, Pef1, Zfp326, Stx16, Zfp354a, Scamp4, Ctso, Twsg1, Mpi, Prune2, Tmem203, Dtx3, Txndc9, Col27a1, Fastkd5, Wdr48, Tmem229a, Rrp9, Marcks,
Trim23, Nacc2, Gjb6, Trappc2b, Mageh1, Fam133b, Bccip, Slmap, Dop1a, Sptbn1, Zfp553, Gm10190, Cpsf1, Zfp710, Prkar2b, Eva1b, Stau1, Pde6d, Atp6v1d, Zfp938, Map3k5, Slc9a2, Cenpo, Opn1sw, Dact1,
Zfas1, Ucma, Rxylt1, Nfatc2, Smim11, Fam114a2, Ncor2, Zdhhc5, Crcp, Enpp2, Tmub1, Mon1a, Nrn1, Naa40, Rims2, Psmg4, Setd6, Dach2, Tmem45a, Hspe1, Mbnl1, Ephb1, Lrsam1, Sec24d, H2ax,
Pop1, Zfp1003, Zzef1, Rhou, Pnisr, Brdt, Tigd2, Rad51, Bcl2, Jag2, Plaa, Zfp691, Atosb, Ca7, Lin37, Foxj1, Nfx1, Dcdc2a, Tpd52, Sgo1, Poglut2, Pop7, BC024978, Tpd52l2, Nr2c2,
Celf2, Islr, Hdhd5, Zfp639, Clxn, Tasor, Sumo3, Upf1, Chek2, Sox5, Kctd1, Klf7, Babam2, Inpp5a, Prex1, Phlda3, Cnot1, Scarb1, Efcab7, Actr3b, Zfp9, Stxbp5l, Suz12, Dnajc8, Atp13a3,
B3gnt8, Ncoa6, Shcbp1l, Slc50a1, Spag1, Rab30, Izumo4, Bphl, Atg16l2, 2810021J22Rik, Cisd2, Aloxe3, Creld1, Ywhab, Sertad4, Ccn3, Atad2b, Polr2f, Bard1, Cnnm2, Gm27029, Fbxo7, Ccdc117, C1rb, Mink1,
Alms1, Elf3, Asxl2, Extl2, Tpst1, S100a4, Atp6v1c1, Bag1, Aurka, Gid8, Rps15a, Elp6, Mdk, Ube2g2, Zbtb9, Fam20b, Scamp5, P4hb, Syne2, Zswim4, Abcb9, Rad9b, Clcn2, Gstt3, Terf2,
Fbh1, Zfp207, Lingo1, Rps15, Tmem230, Kcnk13, Tcaf1, Sar1b, Zkscan8, Syt8, Rnf157, Rps27a, Fam76a, Fahd2a, Tal2, Lap3, Mospd1, Hgh1, Usp25, Slc35f5, Srsf11, Itpkc, Arhgap23, Mpst, Rpf2,
Arap1, Hspa5, Tagln2, Sympk, Ctnnbl1, Phf21a, Gm10840, Atf5, Siae, Sdccag8, Sez6l2, Sirpa, Zfp646, Cdc42se2, Spcs3, Ncapg2, Kif24, Ckap5, Eif4h, Arhgap20, Nod1, Unc5d, Crnkl1, Atp9b, Megf8,
Vps37b, Mrpl28, Kctd17, Gm11627, Fam222a, Ltv1, Glb1l2, Kctd3, Ip6k2, Zfp521, Ctbp2, Nup85, Mboat7, Rpl22l1, Chmp7, Zmym6, Tex14, Arid1a, Adamts9, Ppp5c, Samd14, Mob1a, Tbc1d2, Slc30a5, Satb1,
Gsdmd, Styx, Slc27a6, Birc3, Serpina3i, Snx5, Fbn2, Numa1, Pam, Selenoh, Hnrnpa3, Ift25, Zfp420, Tmpo, Bdh2, Dcaf7, Nkapl, Ubxn1, Timm23, Cep295nl, F8, Gipc2, Snx14, Dnmt1, Klk9,
Hpgds, Slc1a5, Plscr2, Gas7, Ywhag, Trim59, Kif18a, Rfx5, Mrps16, Fbxo32, Eif2s3x, Vamp3, Pcnx3, Zbtb37, Anapc11, Yju2, Ncoa1, Kif22, Mrpl51, Flot1, Dpy19l3, Elovl4, Elfn1, Dnai2, Fermt1,
Gfpt2, Ndrg4, Retsat, Coq4, Ptpn18, Cnbd2, Rpl18a, Spart, Gpc6, Nipa2, Kyat3, Khdrbs3, Marchf1, Retreg2, Slc7a1, Npb, Ropn1l, Parp6, Asb3, Dhx57, Atxn10, Snip1, Atf6b, Gatad2a, Ccdc88c,
Cadm4, Ddx24, Tmed10, Gcc2, Htr4, Mmgt2, Zbtb4, Cask, Rfc3, Stil, Oat, Endou, Rab1a, P2rx1, Xntrpc, Alg9, Rnf149, Nsg2, Pisd, Rmnd1, Ddx20, Marchf8, Maf, Akr1e1, Katnbl1,
Usp48, Mapre1, Ddx3x, Phka2, Plekha7, Csnk1g3, Pcf11, Rcan3, Brsk1, Tpr, Tbpl1, Tbc1d23, Esrp1, Chst10, Gpi1, Otub2, Zc3h13, Foxp4, Zbed4, Mapkap1, Gpsm1, Tfb2m, Ttll5, Topors, Apc2,
Gm49948, Zc2hc1a, Snx17, Nup62cl, Adamtsl2, Ighv1-5, Polr2m, Ube2e2, Mettl27, Pmpca, Cldn9, Iqcf1, Ankmy2, Tex30, 4921508M14Rik, Msl2, Atf7ip2, Tprg1l, Fut10, Jmjd1c, Nin, Agpat4, Pnpt1, Cystm1, Pcyt1b,
H2bc7, Disp3, Dagla, Adam15, Osr2, Rab11fip4, Ap4s1, Hs3st3b1, Tmem240, Pcbd2, Exog, Ak2, Gan, Pcdh15, Esyt1, Mzt2, Derl3, Hspb7, Recql4, Vdr, Gpd1l, Rhog, Arhgef37, 2310057M21Rik, Pttg1ip,
Scg2, Gabarap, Wrap73, Tmem53, Wdr89, Stx4a, Mbnl2, Usp13, Prpf18, Fcgr2b, Zdhhc14, Tubgcp6, Arrdc4, Upf2, Prelid1, Clca4b, Akr7a5, Sdcbp, Phf3, Pdcd7, Carhsp1, Dok5, Nyap1, Gldn, Tmem70,
Cops7a, Fech, Eps8, Ikbip, Prss36, Gpat3, Atp2a2, Gbp9, Rhbdf2, Capn5, Pcbp1, Fmo1, Slc38a1, Pdgfra, Rwdd4a, Eif1a, Ipo7, Coxfa4l3, Pih1d2, Rspo2, Atg2a, Tle6, Lrrc10b, Il6st, Hus1,
Usp19, Cant1, Rrm1, Cyb5r2, Ncbp1, Hacl1, Rpl15, Aaas, Virma, Cdc5l, Tomm22, Plgrkt, Gramd2b, Zfp12, Prps1l3, S100a14, Lrrc2, Pes1, Dbil5, Dffa, Ptpn11, Shq1, Jade3, Serpinh1, Isca2,
Smim14, Elovl1, Stk11ip, Fam222b, Espl1, Camkk1, Zfp512b, Art1, Me3, Lpcat1, Podxl2, Ccdc90b, Meiosin, Vps4a, Rttn, Zscan25, Nuak1, Smim12, Rlf, Pa2g4, Ovol1, Pex3, Lsm11, Oit3, Klhdc10,
Cyhr1, A130057D12Rik, Tbk1, Ppib, Mapk3, Dgat2, Drc10, Tmtc3, Jrk, Efemp2, Slc66a3, Gpatch2, Socs1, Pole2, Miga2, Ylpm1, Stoml1, Thsd1, Tmem44, Sqor, Xrcc5, 6430550D23Rik, Utp3, Pom121, Tma7,
St6gal2, Tmem26, Add3, Trabd2b, Nr3c2, Sdf4, Rbbp5, Ambra1, Supt3, Csrp1, Arcn1, Ppp1r15a, 2700049A03Rik, Rtbdn, Ovca2, Map3k1, Ice2, Def8, Bmp2k, Ap3b1, Nradd, Abhd8, Gm21985, Gpr63, Fastk,
Uqcrc1, Hmmr, Hook1, Tsr3, Lgals3, Zfp422, Ap1s1, Ncapd2, Ndufab1, Mrpl20, Asz1, Htatsf1, Eef1b2, Cdhr4, Ercc6l2, Sumo2, Irx3, Sugct, Zfp1008, Kbtbd8, Mpv17l, Scamp3, Acot7, Rasl10b, Myadm,
Dhdds, Zfp974, Uba2, Maged1, Map3k2, Smad3, Zbtb3, Alkbh1, Tdrd1, Lrch4, Tsnaxip1, Zbtb12, Peli1, Rnf144b, Pigw, Bmp1, Magi1, Fyttd1, Slc27a3, Map2k1, Wiz, Thoc7, Cic, Itga6, Sbf1
